Gene list: maintenance of rDNA (GO:0043007)
Species: Saccharomyces cerevisiae
Database: YeastEnrichr library GO Biological Process 2018
Set type: genes annotated to a Gene Ontology biological process

Genes (9):
- CSM2 (Csm2p)
- NUR1 (Nur1p)
- RTT109 (H3 histone acetyltransferase RTT109)
- SHU2 (Shu2p)
- SRC1 (Src1p)
- SHU1 (Shu1p)
- PBP1 (Pbp1p)
- FOB1 (replication fork barrier binding protein FOB1)
- YCS4 (condensin subunit YCS4)
